Organism: Mus musculus
Source: Gene Ontology annotations
Aspect: molecular function
Evidence codes: IEA electronic annotation; ISO sequence orthology; ISS sequence or structural similarity

Genes annotated directly (1):
- Minpp1: enables, ISS; IEA; ISO

Further genes annotated to more specific terms (1):
Pten

GO term: inositol pentakisphosphate phosphatase activity
Catalysis of the reaction: myo-inositol pentakisphosphate + H2O = myo-inositol tetrakisphosphate + phosphate.
Identifier: GO:0052827
Parent terms: is a inositol phosphate phosphatase activity
Child terms with annotated genes: inositol-1,3,4,5,6-pentakisphosphate 3-phosphatase activity (2)
